Phenotype: abnormally decreased number of cilium in the ciliated cell
Species: Xenopus laevis
Database: Xenbase phenotype annotations
Description: The presence of a reduced number of cilium in the ciliated cell.
Identifier: XPO:0133471
Synonyms: Reduced number of cilium in the ciliated cell

Genes whose perturbation gives this phenotype (4):
- kmt5b.L (lysine methyltransferase 5B L homeolog): morpholino injection PMID:37116939
- kmt5b.S (lysine methyltransferase 5B S homeolog): morpholino injection PMID:37116939
- kmt5c.L (lysine (K)-specific methyltransferase 5C L homeolog): morpholino injection PMID:37116939
- kmt5c.S (lysine (K)-specific methyltransferase 5C S homeolog): morpholino injection PMID:37116939
